Compound: DHNQ
Species: Homo sapiens
Database: Probes & Drugs

Targets (14):
- AURKA (aurora kinase A): biochemical pActivity 7.05
- AURKB (aurora kinase B): biochemical pActivity 6.46
- BOTA: covalent
- CDC25B (cell division cycle 25B): biochemical pActivity 6.0
- COPS5 (COP9 signalosome subunit 5): cellular pActivity 6.4
- CYP1A1 (cytochrome P450 family 1 subfamily A member 1): cellular pActivity 5.43
- CYP1A2 (cytochrome P450 family 1 subfamily A member 2): cellular pActivity 5.66
- DUSP1 (dual specificity phosphatase 1): cellular pActivity 5.03
- DUSP6 (dual specificity phosphatase 6): biochemical pActivity 5.16
- MAOA (monoamine oxidase A): biochemical pActivity 5.5
- REP: biochemical pActivity 6.31
- TXNRD1 (thioredoxin reductase 1): biochemical pActivity 4.7
- TXNRD2 (thioredoxin reductase 2): biochemical pActivity 4.7
- TXNRD3 (thioredoxin reductase 3): biochemical pActivity 4.7
